# aminobutyraldehyde dehydrogenase (NAD+) activity

Organism: Xenopus tropicalis
Source: Gene Ontology annotations
Aspect: molecular function
Evidence codes: IBA biological aspect of ancestor

Catalysis of the reaction: 4-aminobutanal + NAD+ + H2O = 4-aminobutanoate + NADH + 2 H+.

Genes annotated directly (1):
- aldh9a1 (aldehyde dehydrogenase 9 family member A1): enables, IBA

Identifier: GO:0019145
Parent terms: is a aldehyde dehydrogenase (NAD+) activity
